positive regulation of early endosome to late endosome transport
Homo sapiens, Gene Ontology annotations

Any process that activates or increases the frequency, rate or extent of early endosome to late endosome transport.

Identifier: GO:2000643
Parent terms: is a positive regulation of intracellular transport; is a regulation of early endosome to late endosome transport
Regulates: positively regulates early endosome to late endosome transport
Aspect: biological process
Evidence codes: IBA biological aspect of ancestor; IEA electronic annotation; IGI genetic interaction; IMP mutant phenotype; ISS sequence or structural similarity

Genes annotated directly (9):
- RAB21 (RAB21, member RAS oncogene family): involved in, IMP (has input EGF) PMID:15561770
- PTPN23 (protein tyrosine phosphatase non-receptor type 23): involved in, IMP (has input CDH1; happens during caveolin-mediated endocytosis) PMID:21724833
- NF2 (NF2, moesin-ezrin-radixin like (MERLIN) tumor suppressor): involved in, IBA
- RDX (radixin): involved in, IGI with EZR, MSN (has input EGFR) PMID:21148287; IBA; IEA
- MTMR2 (myotubularin related protein 2): involved in, ISS; IEA
- DAB2 (DAB adaptor protein 2): involved in, IMP PMID:21995445
- VPS11 (VPS11 core subunit of CORVET and HOPS complexes): involved in, IMP (has input EGFR) PMID:21148287
- MSN (moesin): involved in, IGI with EZR, RDX (has input EGFR) PMID:21148287; IBA; IEA
- EZR (ezrin): involved in, IGI with MSN, RDX (has input EGFR) PMID:21148287; IMP (has input EGFR) PMID:21148287; IBA; IEA
